# Low grade glioma

Organism: Homo sapiens
Source: Enrichr library DisGeNET
Set type: genes associated with a disease
Resource: https://www.disgenet.org

Genes (61):
- BRAF (B-Raf proto-oncogene, serine/threonine kinase)
- TICAM2 (TIR domain containing adaptor molecule 2)
- SMG8 (SMG8 nonsense mediated mRNA decay factor)
- IDH2 (isocitrate dehydrogenase (NADP(+)) 2)
- EMP3 (epithelial membrane protein 3 (MAM blood group))
- MIR196B (microRNA 196b)
- PDGFB (platelet derived growth factor subunit B)
- HMGN5 (high mobility group nucleosome binding domain 5)
- KDR (kinase insert domain receptor)
- HDAC4 (histone deacetylase 4)
- SH3GL1 (SH3 domain containing GRB2 like 1, endophilin A2)
- MYC (MYC proto-oncogene, bHLH transcription factor)
- FGL2 (fibrinogen like 2)
- FLT1 (fms related receptor tyrosine kinase 1)
- CCDC26 (CCDC26 long non-coding RNA)
- MIR10B (microRNA 10b)
- STAT3 (signal transducer and activator of transcription 3)
- TRIM11 (tripartite motif containing 11)
- SOX10 (SRY-box transcription factor 10)
- TRAM1 (translocation associated membrane protein 1)
- FTL (ferritin light chain)
- DCC (DCC netrin 1 receptor)
- ICAM1 (intercellular adhesion molecule 1)
- TCF4 (transcription factor 4)
- TMED7 (transmembrane p24 trafficking protein 7)
- AKT1 (AKT serine/threonine kinase 1)
- NF1 (neurofibromin 1)
- ECT2 (epithelial cell transforming 2)
- CDKN2A (cyclin dependent kinase inhibitor 2A)
- PROM1 (prominin 1)
- VEGFA (vascular endothelial growth factor A)
- LAMC2 (laminin subunit gamma 2)
- VIM (vimentin)
- SATB1 (SATB homeobox 1)
- NOB1 (NIN1 (RPN12) binding protein 1 homolog)
- IGFBP2 (insulin like growth factor binding protein 2)
- GDNF (glial cell derived neurotrophic factor)
- MGMT (O-6-methylguanine-DNA methyltransferase)
- FLNC (filamin C)
- CASP3 (caspase 3)
- VAV3 (vav guanine nucleotide exchange factor 3)
- ALDH1A3 (aldehyde dehydrogenase 1 family member A3)
- SERPINF1 (serpin family F member 1)
- TP73 (tumor protein p73)
- BCL6 (BCL6 transcription repressor)
- PAX3 (paired box 3)
- TCF7L2 (transcription factor 7 like 2)
- CDH1 (cadherin 1)
- SERPINA13P (serpin family A member 13, pseudogene)
- EGFR (epidermal growth factor receptor)
- IDH1 (isocitrate dehydrogenase (NADP(+)) 1)
- CCL5 (C-C motif chemokine ligand 5)
- YEATS4 (YEATS domain containing 4)
- PLAUR (plasminogen activator, urokinase receptor)
- CSF2 (colony stimulating factor 2)
- TP53 (tumor protein p53)
- TFPI2 (tissue factor pathway inhibitor 2)
- IBSP (integrin binding sialoprotein)
- CDC20 (cell division cycle 20)
- ABCA2 (ATP binding cassette subfamily A member 2)
- TMED7-TICAM2 (TMED7-TICAM2 readthrough)
